Organism: Homo sapiens
Source: ChEA3 tissue library, endocrine glands
Content: genes co-expressed with the factor in samples of this tissue

Co-expressed genes (300):
TNS2, GSDMD, MIB2, TMEM259, NOXA1, PARP10, SPATA20, TLE5, SLC16A8, PNPLA7, SLC38A10, BAHCC1, AKT1, PIGQ, CIC, ZNF219, EML3, INO80E, ENGASE, TAF1C, TAOK2, IL17RC, NPIPA1, ZMIZ2, SH2B1,
USP20, SGSM2, PPP6R2, TTC7A, TMEM129, HDAC10, ARAP1, CNOT12, WDR6, ACAP3, COL18A1, HDAC7, RUSF1, MAP3K11, TCIRG1, ATN1, AC255361.1, AKAP8L, TAF6L, PLXND1, LAMA5, PEX6, AGAP3, SLC22A17, PBX2,
RAB11FIP3, INPPL1, PHLDB1, HSF4, UBA7, ABTB1, SNRNP70, FKBP8, DYNC2I2, MATCAP1, USF2, C1QTNF1, ANO8, GRK2, TSPOAP1, RGL2, ABHD17A, MICALL2, LTBP3, TSC2, PLCH2, ACADVL, FHIP2B, FGF17, PICK1,
GGT7, LRCH4, NUMA1, SIPA1, CROCC, SSH3, RP5-966M1.6, TBC1D9B, TNFSF13, PRR12, MAPK8IP3, STAT6, ZNF76, PPP1R12C, ZNF467, LZTR1, ABCA2, CTBP1, TNK2, ABHD14B, NFATC4, TP53I11, PFKL, MAP3K6, USP35,
TMEM255B, ACBD4, ADAMTSL2, NISCH, ABHD16B, ABCA7, SH3GLB2, NCOR2, ZNF513, PPM1M, TPCN1, ATP13A1, KCNQ1, PRR14, ABCC8, ZNF865, PBXIP1, PLXNB2, ZER1, DTX3, HIP1R, ZDHHC8, SPI1, PPARD, FAM53B,
ZNF692, KLK3, SREBF1, SART1, ABCC3, RING1, DCST2, LEMD2, FHOD1, CLASRP, SNX33, PHYHIP, TLE2, AHSA2P, PLVAP, MBD6, FGR, SUSD2, FLT4, PIP5K1C, PLEKHH3, TNFSF12, NHERF2, OGFR, SLC35E2B,
ENTPD6, DAB2IP, STARD10, CLCN7, IFT140, UBTF, KLHL22, PCBP4, STK25, FAAH, DGKQ, ADAMTS10, ROBO4, PLA2G6, PLPP1, UNC93B1, COL16A1, RTEL1-TNFRSF6B, FBRS, STAT5A, MTMR9LP, PIP4K2B, PILRB, EFCC1, CAMSAP3,
HNRNPUL2, SIX5, ACOX2, DNAJB2, GPR108, LTBP4, MVP, SMARCD2, C1QTNF5, E4F1, MYO15B, GBA2, TXNDC11, D2HGDH, KAT2A, CASKIN2, VWA5B2, INTS1, FBXW5, CRTC1, PKD1, TH, RXRB, RHPN1, PTH1R,
TUBGCP6, MUS81, PRPF40B, TYK2, BDH2, SUPT5H, TNRC18, PRKRIP1, LENG8, RHOT2, RP11-168A11.4, CIRBP, SHC2, RECQL5, ELMO3, SIGIRR, MGP, SHANK3, NSMF, SSBP4, ARVCF, PABPN1, VARS2, PLXNB1, MAN2C1,
CACNA1I, GNL1, NAALADL1, NRBP2, SNTB1, MED25, PATZ1, DDAH2, AEBP1, DENND2B, VPS16, BMP1, FAM193B, DUS1L, CAPN1, PLEKHG5, GPT, CDK5RAP3, RAMP3, FBF1, ADD1, P4HTM, ZNF768, RAB11B, AKAP17A,
PHF1, MS4A6E, TBCD, TOM1L2, NINJ1, HDAC5, ERCC5, PYGO2, SRRM2, OSBPL7, SCN4B, CSNK1G2, RP4-798A17.5, LSP1, FRS3, EFEMP2, DOCK6, PCGF2, ZBTB4, LHPP, PCMTD2, KCNQ2, DCAF8, GSE1, SLCO2A1,
ACCS, NBEAL2, GPR17, DVL1, TELO2, DYRK1B, ZBTB7B, KIF26A, CD81, GAK, LRP5, CYP2D6, CYGB, CCDC188, VPS39, PPP2R5B, EMILIN1, BRAT1, SCRN2, DENND6B, EIF3C, ARHGEF17, RNF31, IGSF8, DUOXA1

Transcription factor: MXD4 (MAX dimerization protein 4)
